microRNA set: Oxct1
Species: Mus musculus
Database: miEAA, miRTarBase mature

microRNAs (2):
- mmu-miR-362-5p
- mmu-miR-188-3p
